ZNF30 (zinc finger protein 30)
Homo sapiens, DoRothEA, low-confidence levels D and E

Confidence scale: A (highest, curated) to E (lowest, predicted from motifs or co-expression)

Confidence E, positive mode of regulation (201):
AASDH, ABHD10, ABHD14A, ALG6, AMIGO1, ANKRD46, ANKRD49, AP3M2, AP4B1, ARL6, ARMC7, ASTE1, ATG4C, B4GALT1, BCS1L, BIVM, BTN3A2, C10orf88, C12orf76, C20orf96, C2orf42, C6orf136, C9orf85, CACYBP, CARNMT1,
CCDC121, CDC16, CHRNB1, CMTR2, COPS7B, CPOX, CRYGS, CSRNP3, CUZD1, DCAF17, DEMA1, DENND10, DFFB, DIS3L, DNAJC28, DUSP19, EHMT2, EXTL2, FAM186A, FAM217B, FASTK, FASTKD1, FIGNL1, FKBP3, FOSL2,
FPGT, GALT, HEMK2, HEXIM2, HNRNPA1L2, HSD17B1, IDH1, IFIT1, IL11RA, ITGAE, KBTBD6, KBTBD7, KLRG1, KYAT1, LIPT1, LRRC45, LRRC75B, LYRM7, MACIR, MAFF, MBLAC2, MISO1, MITD1, MKKS, MKS1,
MORN4, MRPL53, MRS2, MSANTD2, MTERF2, MTERF3, MTIF3, MTRF1, NAPEPLD, NFS1, NMI, NPRL2, NSL1, NT5M, NTHL1, NUDT6, NUP42, OGG1, OSBPL7, OSGEPL1, PAFAH2, PIP4K2B, PLEKHH3, PMS1, POC5,
POP5, PRIM1, PTCD2, QDPR, RAD54B, RARG, RBL1, RBM4B, RCBTB2, RELL1, RIC8B, RSAD1, RTL10, RWDD2B, RWDD3, SDC4, SDHAF3, SETD4, SIRT4, SKIDA1, SKP2, SLC26A6, SLC35A1, SLC46A1, SLF2,
STIM2, SUFU, SUGP1, TBC1D24, TBC1D31, TCEANC, TEFM, THEM4, THNSL1, THSD1, TIGD1, TMEM218, TMEM260, TMEM42, TMEM79, TRIM65, TRIM68, TRMT13, TTC5, TUBD1, UBE3D, VAMP1, VPS26B, WDR5B, WDR83,
XKR8, XYLT2, YAE1, ZBED8, ZBTB14, ZFP14, ZFP62, ZFP69, ZFP82, ZFTRAF1, ZGLP1, ZKSCAN4, ZMYND10, ZNF133, ZNF174, ZNF18, ZNF182, ZNF205, ZNF211, ZNF225, ZNF253, ZNF284, ZNF311, ZNF329, ZNF443,
ZNF491, ZNF559, ZNF563, ZNF589, ZNF599, ZNF605, ZNF607, ZNF616, ZNF680, ZNF684, ZNF691, ZNF692, ZNF74, ZNF775, ZNF780A, ZNF781, ZNF785, ZNF786, ZNF799, ZNF808, ZNF816, ZNF823, ZNF835, ZNF862, ZSCAN26,
ZSCAN9
